Organism: Homo sapiens
Source: Harmonizome dataset NURSA Protein Complexes
Set type: protein complex
Association: protein-protein complex associations by identification of protein in complex recovered using IP-MS
Measurement: protein complex by immuno-precipitation followed by mass spectrometry

Genes (324):
SNRNP40 HEATR5A SMARCA2 HSP90AB1 DDX46 TUBB6 HSPA8 CHD5 KHSRP SMARCC2 BABAM1 GNAI2 MYBBP1A CPSF7 MATR3 WTAP HNRNPM TTN IDS BLM GAPDH MDM4 RFC5 CCT8 KIF23
HNRNPU EPRS1 MTREX SF3B2 TIAL1 DDX19A SEPTIN8 SNRPA1 KDM6B RIF1 IQGAP1 CNOT11 SMARCA5 NACA MDC1 RUVBL2 INTS1 EWSR1 SEPTIN9 RRN3 TARS3 PDS5A LDHA HNRNPA2B1 ALDOA
POLR3C ILF2 HNRNPA1 MKI67 DNAH10 DDB1 DDX5 DDX41 CLSPN CELF1 GATAD2A YWHAE CCAR2 DDX3Y RAD17 S100A13 PRDX1 RBM17 BACH1 WAPL TTF2 MTA1 PDCD10 DNM1L EEF1A2
LRRC40 EIF4H HSPA5 RUVBL1 SARNP HSPA1B QKI UBE2K GTF2I PBRM1 IGFBP3 PRPF40A CNOT1 GPI TUBA1C TOP2A KPNB1 RABGAP1 EML5 NUDC ACTG2 HNRNPD SRP68 STK25 TANC1
CCT4 RPS4X AHNAK2 DDX42 TUBA4A NIBAN2 KIFC1 BUB3 TARDBP SMC4 ANXA5 HSP90B1 API5 TUBA3E ZNF106 CLASP1 PKM HDGF XRCC6 HNRNPUL1 KANSL3 RPLP0 SF3B3 EEF1B2 ANXA2
CRNKL1 XPO1 RAD50 LDHB CDK3 ENO1 CNOT9 NSUN5 TRMT1 TUBB4B HDLBP CCT2 NUMA1 MSH2 DDX47 PNO1 NUP153 U2AF1 HSPA2 TRAPPC5 CHD9 EIF2S1 SF3B1 SMC3 ANLN
TKT U2SURP MAD1L1 CDK7 NQO1 NCAPG2 HSPA4 ARFGAP2 PTBP2 BRD10 TOPBP1 TPD52L2 ANXA1 HLTF PUM1 RAB18 FHL3 CKAP5 HCFC1 GTPBP2 NKAPD1 RAVER1 DRG1 RPRD2 SCAF8
CALU ACTG1 LMNA DOCK7 REXO1 EIF3I SEPTIN2 FLYWCH2 EIF4A1 SF3A1 HNRNPH3 KNSTRN RPL13 MTA2 HSPA1L SNX8 SMARCA4 RBBP4 PRPF19 TPM1 GAREM1 CTNND1 MAGED2 MED14 PFKP
PCBP3 RFC2 PLEKHG6 ALYREF SFPQ RFC1 SMARCB1 KIF22 HSPA6 PRDX6 DDX39A CDSN RBBP7 PTBP1 EEF1D YLPM1 DCD RFC4 PCBP1 ZZZ3 PARP4 YWHAZ CAND1 ITPRIP HRNR
GAPVD1 FUBP1 RFX3 GATAD2B TPR YWHAG CHD8 ARHGAP5 TUBB2A EIF4A3 DNM2 PARP1 SRRM2 RFC3 NEB GCN1 RAD51 GEMIN5 GRB10 DDX3X RBM25 FEN1 SRRT TSEN34 EIF4G1
SBNO1 RBMX CLASP2 PCBP2 HELLS TUBB7P DEK CCAR1 RAN HNRNPF TPM4 FUS CTSO SNRPN CDK9 ARHGEF2 UIMC1 MAP2K2 DIDO1 NIFK SMN1 RANGAP1 WRNIP1 RRM2 RBM10
POLR1C SNRNP200 TPI1 NDRG1 DDB2 HSP90AA1 AP3B1 PGK1 VIM MSH6 HNRNPC TRIP13 PPP1CB EIF4A2 NUDT21 HNRNPH1 EEF1A1 KIF4A RPS3 SNRPA CAPG PTBP3 EIF2S2 WDR5 TXN
KHDRBS1 FNBP4 THSD1 TRIM33 PLIN3 RPA1 COPA TUBB MIDEAS CBX8 NMNAT1 BCL7B DDX17 CRMP1 DSP LOC100129763 HSPB1 MAP2K1 ZMYM2 HNRNPK RPL8 KIF14 POLDIP3 CNN2

Gene set: BL2400 (DDB2)
